Organism: Homo sapiens
Source: KEA3, STRING.bind library
Content: physical partners from STRING

Interacting proteins (20):
A1BG-AS1 ATG101 ATG13 ATG4A ATG4B BOLA2 BOLA2B KCTD12 LAMTOR1 MLST8 MTOR PASK PRKAA1 PRKAA2 PRKDC RB1CC1 RHEB RPTOR SMG1 ULK1

Kinase: ULK2 (unc-51 like autophagy activating kinase 2)
